# Finger hyperphalangy

Organism: Homo sapiens
Source: Human Phenotype Ontology gene annotations

Hyperphalangy is a digit morphology in which increased numbers of phalanges are arranged linearly within a digit. That is, there is an accessory phalanx that is arranged linearly with the other phalanges.

Genes with this phenotype in their diseases (1):
- ERF (ETS2 repressor factor): Chitayat syndrome (OMIM:617180, 2/6)

Further genes annotated to more specific terms (2):
- BPNT2 (3'(2'), 5'-bisphosphate nucleotidase 2)
- TGDS (TDP-glucose 4,6-dehydratase)

Identifier: HP:0030367
Parent terms: is a Abnormal finger phalanx morphology
Child terms with annotated genes: Hyperphalangy of the 2nd finger (1); Hyperphalangy of the 4th finger (1)
